Gene Interaction Hubs BioGRID 2018
Organism: Caenorhabditis elegans
Source: WormEnrichr
Each entry lists interaction partners of the named gene.

egl-15, sos-1, daf-2, bar-1, sem-5, let-756, sma-6, let-60 (pat-3)
egl-15, daf-2, bar-1, sem-5, let-756, sma-6, let-60 (ZK546.14)
efl-1, ubc-13, bar-1, vab-1, lin-12, uev-1, sel-12 (hgrs-1)
egl-27, hmg-1.2, mys-1, gex-3, sdc-2, cdk-12, cdc-42, sex-1 (mig-2)
egl-27, lin-3, lin-29, peb-1, nhr-49, lin-25, unc-73, nhr-80 (lin-45)
